Disease: hepatopulmonary syndrome
Species: Danio rerio
Database: Alliance of Genome Resources disease annotations
Description: A syndrome characterized by the clinical triad of advanced chronic liver disease, pulmonary vascular dilatations, and reduced arterial oxygenation (HYPOXEMIA) in the absence of intrinsic cardiopulmonary disease. This syndrome is common in the patients with LIVER CIRRHOSIS or portal hypertension (HYPERTENSION, PORTAL).
Identifier: DOID:900
Synonyms: hepato pulmonary syndrome; hepato-pulmonary syndromes; hepatopulmonary syndromes
Parent terms: is a syndrome; is a liver disease; is a lung disease
Evidence codes: IEA electronic annotation

Associated genes (7):
- edn1 (endothelin 1): marker via orthology, IEA based on Edn1 (Rno)
- ednrba (endothelin receptor type Ba): marker via orthology, IEA based on Ednrb (Rno)
- hmox1a (heme oxygenase 1a): marker via orthology, IEA based on Hmox1 (Rno)
- vegfab (vascular endothelial growth factor Ab): marker via orthology, IEA based on Vegfa (Rno)
- tnfa (tumor necrosis factor a (TNF superfamily, member 2)): implicated via orthology, IEA based on Tnf (Rno)
- ednrbb (endothelin receptor type Bb): marker via orthology, IEA based on Ednrb (Rno)
- vegfaa (vascular endothelial growth factor Aa): marker via orthology, IEA based on Vegfa (Rno)
